Organism: Homo sapiens
Source: Harmonizome dataset HMDB Metabolites of Enzymes
Set type: metabolite
Association: protein-metabolite associations by manual literature curation
Measurement: association by literature curation

Genes (34):
APOA1, APOA4, APOA5, APOB, APOC3, APOE, CD36, CEL, CES1, CETP, CPT1A, CPT1B, CPT2, DGAT1, DGAT2, LIPA, LIPC, LIPE, LIPF, LIPG, LPL, MGLL, MOGAT1, MOGAT2, MOGAT3,
MTTP, P4HB, PLB1, PNLIP, PNLIPRP1, PNLIPRP2, PNPLA3, PNPLA4, SLC27A1

Gene list: TG(15:0/22:2(13Z,16Z)/20:4(8Z,11Z,14Z,17Z))
Link: http://www.hmdb.ca/metabolites/HMDB43564
